Organism: Sus scrofa
Source: Gene Ontology annotations
Aspect: cellular component
Evidence codes: IEA electronic annotation

Genes annotated directly (2):
- CDK12: part of, IEA
- CCNK: part of, IEA

GO term: cyclin K-CDK12 complex
A protein complex consisting of cyclin Kand cyclin-dependent kinase 12 (CDK12). Cyclins are characterized by periodicity in protein abundance throughout the cell cycle. Cyclin-dependent kinases represent a family of serine/threonine protein kinases that become active upon binding to a cyclin regulatory partner.
Identifier: GO:0002944
Parent terms: is a cyclin-dependent protein kinase holoenzyme complex
